microRNA set: Neuroglia
Species: Mus musculus
Database: miEAA, miRWalk Organs mature

microRNAs (3):
mmu-miR-298-5p mmu-miR-351-5p mmu-miR-155-5p
